Organism: Mus musculus
Source: Enrichr library MGI Mammalian Phenotype Level 4 2024
Set type: genes associated with a phenotype
Resource: http://www.informatics.jax.org/

Genes (22):
Cdk5rap2 Cend1 Cntf Copb2 Dagla Daglb Foxc1 HLA-DQB1 Hspa5 Kdm2a Magoh Ncam2 Prlr Prnp Ptma Pura Rag1 Rnf19a Rora Slc18a1 Slc6a8 Tnfrsf1a

Set: Abnormal Neuron Proliferation MP:0009967
